ovulation
Homo sapiens, miEAA, miRPathDB GO Biological process mature

microRNAs (4):
hsa-miR-126-3p, hsa-miR-199a-5p, hsa-miR-181a-5p, hsa-miR-22-3p
